Etoposide
Homo sapiens, miEAA, SM2miR mature

microRNAs (13):
hsa-miR-15b-5p hsa-miR-100-5p hsa-let-7g-5p hsa-let-7i-5p hsa-let-7a-5p hsa-miR-26b-5p hsa-miR-663a hsa-miR-21-5p hsa-miR-638 hsa-let-7e-5p hsa-miR-222-3p hsa-let-7b-5p hsa-miR-125b-5p
